Organism: Homo sapiens
Source: Harmonizome dataset GAD Gene-Disease Associations
Set type: disease
Association: gene-disease associations curated from genetic association studies
Measurement: genetic association by data aggregation from genome-wide association and other genetic association studies

Genes (18):
- NCOA2 (nuclear receptor coactivator 2)
- ADGRV1 (adhesion G protein-coupled receptor V1)
- EPB41L3 (erythrocyte membrane protein band 4.1 like 3)
- TBC1D1 (TBC1 domain family member 1)
- NAPG (NSF attachment protein gamma)
- CX3CR1 (C-X3-C motif chemokine receptor 1)
- ETV6 (ETS variant transcription factor 6)
- CERS6 (ceramide synthase 6)
- SBF2 (SET binding factor 2)
- CRP (C-reactive protein)
- TBC1D4 (TBC1 domain family member 4)
- LHFPL1 (LHFPL tetraspan subfamily member 1)
- B4GALT1 (beta-1,4-galactosyltransferase 1)
- UBLCP1 (ubiquitin like domain containing CTD phosphatase 1)
- CTNNA1 (catenin alpha 1)
- LHFPL6 (LHFPL tetraspan subfamily member 6)
- CNTN5 (contactin 5)
- DIP2A (DIP2 acetate--CoA ligase A)

Set: carotid stenosis
